Organism: Saccharomyces cerevisiae
Source: YeastCyc, ConsensusPathDB

Genes (2):
ERG20, IDI1

Pathway: trans, trans-farnesyl diphosphate biosynthesis
